Organism: Rattus norvegicus
Source: Alliance of Genome Resources disease annotations
Evidence codes: IEA electronic annotation

Associated genes (1):
- Pdss2 (decaprenyl diphosphate synthase subunit 2): implicated via orthology, IEA based on PDSS2 (Hsa)

Disease: primary coenzyme Q10 deficiency 3
A primary coenzyme Q10 deficiency that has material basis in an autosomal recessive mutation of the PDSS2 gene on chromosome 6q21.
Identifier: DOID:0070240
Synonyms: COQ10D3; PDSS2-related condition
Parent terms: is a coenzyme Q10 deficiency disease
